Organism: Homo sapiens
Source: Enrichr library Rummagene kinases
Set type: gene sets mined from supplementary tables of open-access papers
Resource: https://rummagene.com/

Genes (47):
ARL4D, ART1, B3GALT4, CDK12, CPSF1, CUTA, DLL1, EIF4A1, FGFR4, FTL, GFPT2, HAUS5, HOXC4, HOXC5, HOXC6, JAKMIP3, MATN1, PARP12, PGS1, PHF1, PPP1R14A, PTRH2, RAI1, RBSN, S100A11,
SERF2, SH3PXD2B, SLC16A8, SLC9D1, SMAD6, SPOCK2, SYCP1, TBCD, TMEM52, TNXA, TNXB, TRIM39, TSTD1, TTYH3, TYW1, TYW1B, USF1, VMP1, WDR46, ZBTB9, ZDHHC20, ZFPM1

Gene list: PMC5355058-oncotarget-08-12820-s003.xlsx-DM Genes Network analysis-N1xN2 DMPK
Study: PMC5355058
